Organism: Caenorhabditis elegans
Source: WormEnrichr library GO Molecular Function AutoRIF
Set type: genes linked to the term through PubMed papers that mention both

Genes (10):
mafr-1, lin-28, ama-1, des-2, prde-1, snpc-4, pup-2, deg-3, rde-8, rde-1

Gene set: RNA polymerase III activity (GO:0001056)
